# Monoclonal gammopathy of undetermined significance

Organism: Homo sapiens
Source: Enrichr library Rare Diseases GeneRIF ARCHS4 Predictions
Set type: genes associated with a disease
Resource: https://www.ncbi.nlm.nih.gov/gene/about-generif

Genes (200):
FOSL2, SBNO2, BCL3, GPR132, SEPTIN9, CCL3L3, EPOP, CSRNP1, PILRA, IFIH1, CCL3, ARHGEF2, SIRPA, RSAD2, ARHGAP31, GRINA, TNF, CH507-9B2.1, IL10, NEURL3, ZNF710, GNAI2, MSN, PIK3R5, RASSF5,
EHD4, EHBP1L1, PARP12, ZDHHC5, CCRL2, CHMP4B, AMPD3, RAPGEF1, PML, CD274, SLC43A2, DUSP5, GADD45B, B4GALT5, SLAMF1, VASP, PLAUR, PARP10, TRIM25, SDF4, CTSZ, IER3, NFKB1, DOT1L, DRAM1,
SOCS3, HLA-A, STK40, SRC, TRAPPC10, DENND5A, TOM1, GAK, PPIF, ELF4, TNFRSF14, PIM3, SLAMF7, TMEM127, TNFAIP8, NOD2, SZRD1, LAMP1, CXCL8, GBP1, PRKCD, TGFB1, PLEKHM2, MMP19, ICAM1,
SIGLEC1, N4BP1, NUCB1, EMILIN2, GBP2, NINJ1, MX2, RNF19B, ABCC1, LILRB1, LACTB, ISG20, CLCF1, ZNRF2, STX11, CD80, INSIG1, SAMSN1, AP5B1, RAB35, TYMP, OGFR, LCP2, MAN2B1, SLC15A3,
CMPK2, FMNL3, MSC, PTPN1, ACOD1, KCNN4, IL1RN, LITAF, IL15RA, APH1A, SNX9, MGAT1, HELZ2, CD4, STAT5A, SLC2A6, IFNGR2, IRAK2, GRN, SERPINB2, RIPK1, CCR5, PFKFB3, CD83, WDR1,
FFAR3, SPSB1, NIPAL4, FBRS, TRAF1, MOB3C, ZNFX1, TNIP1, MYO9B, ADORA2A, IL1B, CASP5, OSCAR, TNFRSF1B, DHX58, CD40, HCK, CMTR1, SPHK1, TNFSF9, FURIN, SQOR, IRF7, NFKB2, ARID5A,
OASL, DUSP2, CEBPB, LILRB2, ARHGEF11, HAPLN3, CAPZB, MAPKAPK2, UNC93B1, ANAPC2, TNIP3, EHD1, IL10RA, IL6, CD68, ZC3H12A, METRNL, IFIT3, TLR2, PTGS2, ELL, SLC43A3, ADPRH, TLN1, IL4R,
GRAMD1A, LAP3, GPR84, MYH9, ABTB2, NFKBIE, CXCL3, BATF2, OAS2, PPP1R18, TNFAIP2, ABCD1, ISY1-RAB43, CYTH1, SOCS1, LILRB4, TRIP10, IL27, FLII, USP12, RELB, TAP1, TICAM1, MAP2K3, SOD2
